Transcription factor: ELF1 (E74 like ETS transcription factor 1)
Species: Homo sapiens
Database: ChEA3, ReMap ChIP-seq library
Content: genes near the strongest ChIP-seq peaks of the factor, merged over experiments

Putative targets (1454):
CIRBP, MIDN, CIRBP-AS1, ATP5F1D, FAM174C, CBARP, FIBP, CCDC85B, CTSW, JUNB, CRACR2B, MIR5684, EFEMP2, CD151, PNPLA2, CKS1B, SHC1, MIR4258, FLAD1, FBXL16, SNORA52, METRN, UPK2, PIDD1, RPLP2,
BCL9L, FOSL1, CFL1, WDR24, ANTKMT, EFNA2, POLR2L, MIR4530, JMJD8, TSPAN4, PLEKHG2, LENEP, ZFP36, TRIM41, MIR4638, PYGO2, STUB1, PPP1R14B, NEK8, TLCD1, MIR4492, PHF23, PRDX2, PLCB3, SNORD4B,
ZBTB7B, SNORD42A, MUS81, GABARAP, FKBP2, SNORD4A, IER2, STX10, RN7SL688P, DVL2, GPR137, SNORD42B, HAGHL, CCDC78, SLC33A2, RPL23A, RHBDL1, MALAT1, TRIM7, GPT, MIR661, RAB34, CCDC106, RHOF, LINC01089,
RNU7-1, SETD1B, PTPN6, C12orf57, PPM1N, RECQL4, LRRC14, ERCC1, RTN2, ZNF581, ZNF580, VEGFB, BAD, ERF, RNASEH2A, ESRRA, SLC25A22, ELP5, MIR324, FBXL19, FBXL19-AS1, RHOT2, PBXIP1, CATSPERZ, FOSB,
PANO1, CTDNEP1, SLC16A3, SNORD96A, MIR6787, DNAJC4, KCNK4, ZNF213-AS1, SNORD95, GSK3A, CDK5, VASP, ZNF784, KLF16, NEAT1, DLG4, ATXN7L3, SSBP4, SLC4A2, FASTK, U2AF2, TBL3, NPB, ACTG1, TRMT112,
PRDX5, TMUB1, MIR6782, ALYREF, ZNF213, IGFLR1, RNF151, ARHGDIA, PSENEN, LINC01962, ANAPC11, U2AF1L4, SNORA78, SNHG9, RPS2, FTL, NOXO1, GFER, FSCN2, SNORA64, AGAP3, TRPT1, TRAF4, SNORA10, PROCA1,
CIC, PER1, GAPDH, ZNF628, NUDT22, ACADVL, RNF208, CYSRT1, MIR6737, PCYT2, ARID3A, LIN37, CCDC9, PPP1R16A, RNF224, RACK1, TBC1D17, LRRC24, MIR200CHG, CRTC2, CREB3L4, HSP90AB1, SLC34A3, VAMP2, KISS1R,
SLC39A1, FOXH1, MIR200C, ACTB, PNKP, AKT1S1, SYNGR3, NDUFB10, MIR141, MRPL24, MAFG, MILIP, MKNK2, SIRT7, PRCC, TCEA2, SOX18, MRPL53, ZNF865, PFN1, ENO3, HEXIM1, MIR4647, R3HDM4, BORCS6,
IRF3, MIR3188, BCL2L12, ZNHIT2, MOGS, TM7SF2, EPHA2, JUND, TMEM107, REXO1, TTC31, TUBB4B, FLT3LG, CCDC142, SNORD118, RPL3L, C8orf82, P4HB, LRRC25, NTMT1, ISOC2, ORAI3, PRR7-AS1, PRR7, ABHD8,
UBTF, DDA1, SLC35B2, FIZ1, PTOV1-AS2, ASIC3, NDOR1, TMEM203, LINC01977, NAT14, H2AX, C19orf25, GADD45B, PRMT1, C2CD2L, CCDC57, UBC, RPL13A, RARA-AS1, CEND1, AP1S1, TPRN, MIR6088, ZNF524, ANO8,
GTPBP3, MED29, WBP1, KIFC2, RPS16, MRPL49, ZFTRAF1, PAF1, MIR5188, ABHD17A, SUPT5H, MIR4505, FAU, CDC42BPG, ATN1, PIH1D1, ALDH16A1, CIAO3, KDM6B, C11orf68, HIC1, MIR6883, BBC3, DRAP1, FAM89B,
TMEM88, MNT, SNORD32A, H2AC7, ZNRD2, ZNRD2-DT, H2BC7, IFFO1, H4C5, H3C4, MIR4653, MIR6775, SNORD33, INO80B-WBP1, MIR4749, INO80B, SCYL1, SCARNA12, SNORD34, MAF1, UCKL1, CYC1, SNORD35A, EHBP1L1, CDT1,
RNU6-2, HSD17B1, HEXIM2, REEP6, PCSK4, TMEM259, CBX8, LRRC45, CNN2, CYB5D1, ANKRD13D, MIR212, ISG20L2, CENPX, AURKB, ZNF512B, ZNF598, MIR132, SSC5D, LBX2-AS1, NPW, SLC25A11, GPAA1, JTB, METTL25B,
DPAGT1, ZFP36L1, WDR90, MICOS13, LBX2, RNF167, BAX, CIMIP2A, PPP1R9B, C9orf50, HSD11B1L, LINC01775, IL40, SPAG7, APRT, ZNF48, HMBS, COASY, TONSL, SETD1A, MIR4750, CTF1, TMC6, CHMP2A, PTOV1-AS1,
ZNF837, RNF126, ISYNA1, LINC00324, MIR6847, MAFK, LTBP3, RPS5, CLDN7, RAC3, MIR4754, ZMYND8, UCKL1-AS1, CRIP1, WDR97, TMUB2, TNNI3, UBE2M, TMC8, EXOSC4, MZF1-AS1, SHARPIN, PTOV1, DENND4B, TEDC1,
RN7SL219P, MINCR, H4C4, MIR5088, ASB16-AS1, ZBTB7A, SNORA48, VGF, MIR23A, PIM3, EIF4A1, MIR27A, MIR24-2, ENTPD2, TNNT1, EHD1, TMC4, MBOAT7, TSEN34, MIR6864, SNORD10, STPG3, TONSL-AS1, CCNL2, HSPB6,
OAZ1, ABCA7, PLCD3, PROSER3, ANKMY1, JSRP1, MIR6807, SNORA67, PCGF1, SEPTIN1, CD68, ESYT1, ZC3H10, BCL7C, MIR6865, PPP1R35, RPS11, MIR6893, DBP, PTPRCAP, MYL11, SAPCD2, STPG3-AS1, RPS6KB2, RPS6KB2-AS1,
MGAT4B, RPL18, SQSTM1, DCXR, SPHK2, NOL3, NFKBIE, RNPEPL1, BEST2, SYT5, ACBD4, POLR2E, NAGLU, TBC1D10B, LMNB2, MIR3189, MIR6821, PRRT2, NELFB, PHB2, RPL41, DNAAF3, MIR762, DBN1, TRIM28,
EMG1, CORO1B, PAGR1, MIR3190, GRK2, RN7SL525P, BTBD2, HNRNPL, AGRN, RN7SL657P, MATCAP1, HSF4, MPDU1, MLX, TRIP10, SNORD35B, NR1D1, GPR108, TBC1D10C, IRF2BP1, MAZ, PLEC, PPP1CA, MRPL20, CBX4,
LSM4, KMT2B, VPS28, IQCN, PIP5KL1, H2BC8, MIR6751, MIR6791, ACAP3, ANXA2R, PUSL1, APC2, H2AC8, MIR6727, PYCR1, MIR192, SNORD60, MIR1181, SNHG19, TRAF7, SPATA2L, ATF4, TLX2, IRF2BPL, CARNS1,
TMEM134, MIR194-2, GPX4, LINC02288, ZNF205, PIEZO1, GYS1, RNU6-1238P, PDE4A, RUVBL2, TUT1, OVCA2, ISG15, FSTL3, SPACDR, SDF2L1, AURKAIP1, PPP4C, CAPN10-DT, RPS15, CAPN10, SERPINE1, GLI4, SACK1E, NPDC1,
TRADD, MIR4321, HES4, AP4M1, TAS1R3, SLC17A7, MCM7, NHERF2, GATAD2A, SAMD10, ARHGEF1, FBXL8, MARCHF9, INTS11, CPTP, GREP1, INAFM1, TPD52L2, MVP, DPM2, NOP2, ABHD16B, ZBTB45, PKMYT1, FRMD8,
CDK4, HNRNPF, GPS2, AMH, EXOC3L1, MYO1C, CDC25B, CENPB, CD63, TNFRSF1A, RNF225, SCAF1, CCDC88B, ZNF696, CDC37, UQCC3, DGAT1, C20orf204, SOX12, ARHGAP45, SNORA57, MIR194-2HG, LBHD1, MIR106B, GIPR,
CSKMT, SLC1A5, MIR93, MIR25, C11orf98, UAP1L1, ST6GALNAC4, MTA2, MIR612, E2F4, ARMC7, VPS9D1-AS1, RPS19BP1, LAMA5, MIR1229, CTDSP1, PRPF6, TBX6, RTKN, MIR301B, COPS6, MIR6808, SLC39A4, HES1, ZNF771,
SENP3-EIF4A1, MIR130B, SGCA, RNU6-927P, STK11, ID3, RN7SL391P, TNFRSF6B, MIR642A, CABP4, VAMP5, MIR6848, AGAP2, RRAS, GPR152, CXXC5-AS1, NANOS3, MIR6813, MIR7155, SBNO2, NAB2, RNF181, RDH5, SENP3, RNA5SP473,
DUSP28, AIP, ZNF276, GPS1, TNRC18, CRIP2, RFNG, EIF5A, GP1BA, SYVN1, NACC1, MIR150, CPSF1, CISH, ZNF497, ZNF672, CNPY4, VPS9D1, CD79A, MAPKAPK3, RAB13, ZNF526, SSNA1, GPR132, TAF6,
ATP6V0C, NEMP1, ANAPC2, DEDD2, CSNK1D, LASP1, NR2F6, LMNA, MSRB1, MYADML2, SLC25A45, DVL1, ALDOA, SCRT1, RPL36, MIR26B, SNORD3J, ADM5, TRMT1, ZCWPW1, VPS18, MXRA8, SLC16A5, RASSF1-AS1, CLDN9,
ADAMTS4, LINC01970, UBXN1, MEPCE, CARD9, TUSC2, LINC02560, SPEF1, MEX3A, RGL2, EXOC3L4, FSCN1, MYL6B, SURF2, UNC45A, ZGPAT, SURF1, MIR6834, CXXC5, NDUFS2, MIR6757, LINC01730, GRIN3B, WDR46, SIPA1,
TOR4A, MLLT6, PFDN6, ARFRP1, NDUFS8, RPS9, C3, MRPL12, SSH3, MIR4690, RNU6-9, MAP3K11, ENO2, PCNX3, RASSF1, NEURL4, SNORA70, TMEM151B, SOX15, ZMYND10-AS1, EEF1G, ITGA7, BLOC1S1, CA11, RPL8,
SCAMP4, STIM1, MED16, MIR6850, BTBD19, ARPC1B, ADAT3, MBLAC1, MIR7113, TSPAN31, ZNF584, CCDC116, PTBP1, MAPK11, CLDN6, TNFRSF12A, MRPL34, MIR4687, DYNLT4, MIR4691, ZNF3, RHBDF1, HOXB3, MSL1, HOXB6,
SAMD11, GDF15, TRIM52, PEAK3, DAZAP1, CHMP4A, SERTAD1, CISD3, MPG, ARL6IP4, ABCB8, MIR6873, RARA, TRIM52-AS1, LTC4S, LENG1, STK40, HDDC3, AMDHD2, H3C2, MDP1, RPL10, MIR4734, POLR2G, TRIM8,
SH2D3A, RPS21, YPEL3, TNS2, RGS19, PLEKHJ1, RNA5SP440, OCEL1, H3C6, FBXL18, E4F1, ABCB9, MRGBP, MIR4726, H4C2, ROM1, CATSPERH, HDGF, H2AC4, MAMSTR, VPS51, CYBA, OPRL1, SNORD36C, RHOG,
OGFOD2, ZNF579, MYL6, HOXB8, HES7, MZF1, TAF6L, KCNK7, USP39, CLCF1, SNORD36A, CPT1C, EML3, SCO2, NAPSA, PPP1R12C, TYMP, SF3A2, ABHD14A-ACY1, YIF1A, MT-CO3, MT-TG, ZMYND10, MT-ATP6, MT-ND3,
MT-ATP8, RTEL1-TNFRSF6B, MT-TK, PLXNB2, SNORD36B, PCBP4, MT-TR, TMEM150A, MT-CO2, ZFP36L2, MT-TD, MT-TS1, MT-ND4L, DQX1, ZNF34, H2BC6, TNFSF13, RTEL1, HYAL2, MT-ND4, STMN3, PGAP6, LTBP4, THOC6, EMD,
TCIRG1, TBC1D24, MIR195, FGF22, ELMO3, GRIN2D, MIR497, PAQR4, SNORD24, ZNF517, MT-CO1, MIR6789, MT-TY, HCFC1R1, MT-TC, RNU6-993P, MT-TN, YDJC, MT-TA, IRF1, MCRIP2, BACC1, MT-TW, MIR497HG, MIR6750,
MRPL28, CYB561D2, RN7SL836P, MVD, MIR6849, DNLZ, SNAI3-AS1, PSD, MIR6786, SLC25A10, NPRL2, PGP, PTMA, MIR1234, LINC01126, MYPOP, TPGS1, GATD1, HINFP, TUBB, TECR, FERMT3, MT-ND2, CNIH2, TSSK4,
TMEM151A, SRRT, MT-TM, MT-TQ, MT-TH, FLYWCH2, MIR5787, MT-TI, MT-TS2, LINC01836, METTL26, MT-TL2, MDC1, SLC2A4, RPL7A, MT-ND5, MAN1B1-DT, FAAP100, MED22, ATG9B, MAN1B1, CIMAP1B, H4C9, KDELR1, IRF2BP2,
ABHD14A, FBXL15, C6orf47, MIR6752, PLK3, ACY1, PA2G4, ABHD14B, INTS5, MT-ND1, H2AC11, MIR7975, MT-TL1, HTRA2, PDLIM2, SERTAD3, H2BC11, MIR3960, HMGN4, GJD3, DUS1L, MIR647, DCST2, VKORC1, CDK9,
DCST1, CYP27B1, SYNGR2, EML2, C8orf58, BCL6B, LINC00677, MIR6797, WDR74, RNU2-2, PDLIM7, GAMT, PCOLCE-AS1, LINC02166, CSNK2B, EPN1, MAPK12, AUP1, MIR6726, PPP1R13L, BRICD5, NTN3, MIR6875, TM9SF1, SPACA4,
NOC2L, POLR1G, RASIP1, RNASEK-C17orf49, TRIP6, CFAP119, TNFAIP2, ZBTB3, ZNF692, BAHCC1, IKBKG, RN7SL395P, RNASEK, MIR6747, PCOLCE, GPANK1, RNF40, GNAI2, ALOX12-AS1, TMEM179B, OGFR, KLHL17, KAZALD1, MIR1227, PMVK,
LRRN4CL, H2BC12, C6orf47-AS1, ANKRD65, MIR328, MIR6838, SURF4, TACC3, TMEM129, HOXB5, ST6GALNAC6, THBS3, SAMD14, H2AC12, STKLD1, MT-RNR2, MTX1, ACAP1, MT-TV, SHMT2, FPGS, RN7SL126P, FUT7, FLNA, YBX2,
LAMTOR4, OGFR-AS1, MIR3143, CYTH2, H4C1, MIR1914, F12, NEDD8-MDP1, MT-ND6, GMPR2, NEDD8, PSMC3IP, CD248, RAB1B, GIPC1, DNASE1L2, TFAP4, MT-TE, MT-CYB, SIX5, MIR4489, SEMA4A, PGAM2, ANKRD13B, PERM1,
UBE2I, ARL16, ZNF629, GANAB, MIR6748, RN7SL513P, RPS27, UFSP1, STX5, TIGD5, PRSS22, IPO4, EEF1D, ARHGAP4, H2AC6, RNU5E-6P, NAA10, H2BC4, MIR1244-1, DMPK, MT-RNR1, EEF1AKMT3, TSC22D4, HGS, TMEM223,
RN7SL215P, MT-TF, LRCH4, MOSPD3, VPS11, NRSN2, MDC1-AS1, LSM10, POLM, ALOXE3, TPI1, RHOV, B3GAT3, BCKDK, PRSS53, CD2BP2, COXFA4L2, MIR4688, PPP1R18, MIR6514, SDF4, SH3BP5L, GET3, B3GALT6, NRM,
ACTN4, MIR4740, EML2-AS1, AP1G2, USHBP1, H3C1, H2BC5, MIR4658, RASSF7, LMNTD2, MIR3124, ID1, MIEF1, SPRYD3, MIR939, MIR639, ANKLE1, MIR4513, FBXO24, DNAJB1, LINGO3, MIR6749, ADAMTSL5, LENG8-AS1, DM1-AS,
MT-TT, H2BC3, BAZ2A, GIT1, LENG8, FCGRT, BABAM1, NRSN2-AS1, DEAF1, ZNF646, MT-TP, ZNF668, POLRMT, TRAPPC14, AGPAT2, PLEKHN1, ZFPL1, DDIT4-AS1, RN7SL473P, TRIR, SAMD1, VAV1, RN7SL600P, CDCA5, RAB26,
PTTG1IP, RPL23, GALE, CEMP1, NAT16, RIN1, HDAC10, KREMEN2, SLC52A2, GPR84, ZNF764, LY6G5B, B3GALT4, HSF1, CALR, SLC29A1, USP5, MDK, CCAR2, CDCA3, METTL1, CATSPERQ, MIR3193, B4GALT3, H3C3,
BOP1, ARRDC1, MIR3178, LENG9, SNORA80C, MIR6515, VAMP8, GGCX, POLD1, FCER1G, ABALON, NT5C, IFI30, DDX39A, CAMTA2, ZNF385A, RAD23A, SNORD49A, SNORD49B, GBA1, SHISA7, LRRC23, SNHG29, CD7, SNORD65,
MIR4745, NME4, TMEM184A, SOCS3, INF2, B3GNT9, H1-4, C19orf67, RN7SKP239, G6PD, ZNF688, RENBP, ADAMTSL4-AS1, DDIT4, SNX33, WDR18, SEMA3B-AS1, TMEM278, LGALS1, CUEDC2, CHD4, KMT2D, ABCA2, BAG6, SNORA21,
TAFAZZIN, SEMA3B, NOTUM, MIR4309, SLC27A5, BCL2L1, PPFIA3, APOM, SMARCD2, GNB2, CLIC1, TMEM250, TMEM198, EEF2, C19orf73, TLCD3B, RN7SL619P, SAP25, CHPF, GRK6, JUP, WDR55, MSH5, CDC34, FARSA,
MSH5-SAPCD1, MIR330, DDAH2, SH2D3C, CARHSP1, CSK, QPCTL, MEN1, LYPLA2, IMP3, SNRPD2, DPH1, C20orf181, ZDHHC5, SNORD37, IZUMO1, IL17C, ING1, SHKBP1, GALK1, PPOX, LINC01816, DNASE1L1, MIR4284, SFXN3,
POLD4, PDZD7, PTGES2, MIR210, PTGES2-DT, ALDH3B1, TAPBP, GDF11, EMC9, LINC02354, MIR210HG, FBXL6, CARS2, MIR6768, CASTOR1, PSME1, PIK3R2, USE1, LKAAEAR1, USP3, TMEM115, PPIL2, ZNF513, SNX17, EIF2B4,
RN7SL385P, C2orf68, LINC02908, MLST8, FOXA3, AHNAK, DCST1-AS1, PIP4P1, STX1A, PPAN, PPAN-P2RY11, FAM3A, TGFBR3L, BRMS1, TMEM105, SNORD105, PCBP1-AS1, SNAPC4, SNAPC2, A1BG, NAPRT, SLC35A2, DLL4, MCL1, MIR7703,
AP2S1, HLA-DMA, PYCR3, H1-1, NR4A1, MIR92B, PFAS, SIN3A, CATSPERG, SNORD105B, BRD2, MAP4K2, PKN1, DMWD, IER5L, PGPEP1, MIR4710, CTC1, OPLAH, KCNN4, NACC2, AP5S1, PSME2, PHPT1, NXF1,
SYMPK, P2RY11, PFN3, FARSA-AS1, SNORA21B, TINF2, MROH6, RNF31, ZNF787, PIGO, SLBP, IER3-AS1, FLOT1, FITM1, TMEM208, TMBIM1, TUBGCP6, EIF6, FBXL9P, MIR181C, PNP, PIM2, SNORD22, SACK1C-AS1, RABEP2,
NCAPH2, TSC2, MIR22HG, MAMDC4, MIR181D, SH3BP2, ASB6, HYAL1, HOXB9, BAIAP3, RNU6-118P, BCL3, JADE2, IER3, MIR425, NDUFAF3, ZSCAN10, MIR191, EGR3, SF1, WDR81, NRL, SYNGAP1, ZMYND19, FBXW9,
FAAP20, GRN, MIR6513, DND1, ECH1, SNORD30, CUTA, KIF22, WFIKKN1, TNPO2, PITPNM1, LMF2, NTHL1, DCAF11, USP21, APEX1, CDK10, MYH9, OSGEP, PTK6, FBXL12, KLHDC7B, MIR6753, ANKRD9, UBL5,
ANGPTL6, NFATC2IP, NRARP, BUD31, MUC1, TMEM91, CLDND2, INTS1, DALRD3, CASKIN1, SNAI3, STOML2, C1QTNF12, TEDC2, PDAP1, FGF11, GASAL1, TGFB1, MSLN, B4GAT1, NHERF1, SNORD59A, MIR3615, RAD9A, ZFPM1,
LRRC56, SNORD28, ETFB, AGAP2-AS1
